# positive regulation of ferroptosis (GO:0160020)

Organism: Mus musculus
Source: miEAA, GO Annotations indirect mature

microRNAs (2):
mmu-miR-15a-5p, mmu-miR-26a-5p
